Organism: Rattus norvegicus
Source: Rat Genome Database disease ontology annotations
Evidence codes: ISO sequence orthology; ISS sequence or structural similarity

Genes annotated directly (20):
- Abcc8 (ATP binding cassette subfamily C member 8): ISO from ClinVar PMID:10204114; ISO from ClinVar PMID:10338089
- Acan (aggrecan): ISO from ClinVar PMID:16080123
- Blk (BLK proto-oncogene, Src family tyrosine kinase): ISO from ClinVar
- Cel (carboxyl ester lipase): ISO from ClinVar PMID:25741868
- Gck (glucokinase): ISO from ClinVar PMID:10426385; ISO from ClinVar PMID:8446612; ISO from ClinVar PMID:9867845
- Hnf1a (HNF1 homeobox A): ISO from ClinVar PMID:10027593; ISO from ClinVar PMID:10027594; ISO PMID:23674172; 4 more
- Hnf1b (HNF1 homeobox B): ISO from ClinVar PMID:10868855; ISO from ClinVar PMID:11317673
- Hnf4a (hepatocyte nuclear factor 4, alpha): ISO from ClinVar PMID:10051618; ISO from ClinVar PMID:10227563
- Ins1 (insulin 1): ISO from ClinVar PMID:11921414
- Ins2 (insulin 2): ISO from ClinVar PMID:11921414; ISS from MouseDO
- Kcnj11 (potassium inwardly-rectifying channel, subfamily J, member 11): ISO from ClinVar PMID:10559219
- Kif11 (kinesin family member 11): ISO from ClinVar PMID:25741868
- Mafa (MAF bZIP transcription factor A): ISS from MouseDO
- Mlkl (mixed lineage kinase domain like pseudokinase): ISO from ClinVar PMID:25741868
- Nod2 (nucleotide-binding oligomerization domain containing 2): ISO from ClinVar PMID:11385576
- Pax4 (paired box 4): ISO from ClinVar PMID:18414213
- Pdx1 (pancreatic and duodenal homeobox 1): ISO from ClinVar PMID:10545530; ISS from MouseDO
- Ptf1a (pancreas associated transcription factor 1a): ISO from ClinVar PMID:25741868
- Rfx6 (regulatory factor X, 6): ISO from ClinVar PMID:25741868
- Tgm2 (transglutaminase 2): ISS from MouseDO

Further genes annotated to more specific terms (98):
- Abca1 (ATP binding cassette subfamily A member 1)
- Abcg8 (ATP binding cassette subfamily G member 8)
- Acads (acyl-CoA dehydrogenase short chain)
- Agrn (agrin)
- Ahi1 (Abelson helper integration site 1)
- Akt2 (AKT serine/threonine kinase 2)
- Alms1 (ALMS1, centrosome and basal body associated protein)
- Apc (APC regulator of WNT signaling pathway)
- Apoa1 (apolipoprotein A1)
- Apob (apolipoprotein B)
- Apoe (apolipoprotein E)
- Appl1 (adaptor protein, phosphotyrosine interacting with PH domain and leucine zipper 1)
- Ash1l (ASH1 like histone lysine methyltransferase)
- Atm (ATM serine/threonine kinase)
- Bbs1 (Bardet-Biedl syndrome 1)
- Brca2 (BRCA2, DNA repair associated)
- Btd (biotinidase)
- Cav1 (caveolin 1)
- Ccdc78 (coiled-coil domain containing 78)
- Cd36 (CD36 molecule)
- Cep290 (centrosomal protein 290)
- Chek2 (checkpoint kinase 2)
- Chmp2b (charged multivesicular body protein 2B)
- Clcn1 (chloride voltage-gated channel 1)
- Col11a1 (collagen type XI alpha 1 chain)
- Col4a1 (collagen type IV alpha 1 chain)
- Col5a1 (collagen type V alpha 1 chain)
- Ctnna1 (catenin alpha 1)
- Cubn (cubilin)
- Cul4b (cullin 4B)
- Dkc1 (dyskerin pseudouridine synthase 1)
- Dsp (desmoplakin)
- Enpp1 (ectonucleotide pyrophosphatase/phosphodiesterase 1)
- Ext2 (exostosin glycosyltransferase 2)
- Fancg (FA complementation group G)
- Fkrp (fukutin related protein)
- Gata4 (GATA binding protein 4)
- Gjb2 (gap junction protein, beta 2)
- Glis3 (GLIS family zinc finger 3)
- Glp1r (glucagon-like peptide 1 receptor)
- Gnas (GNAS complex locus)
- Gpd2 (glycerol-3-phosphate dehydrogenase 2)
- Gpihbp1 (glycosylphosphatidylinositol anchored high density lipoprotein binding protein 1)
- H1f4 (H1.4 linker histone, cluster member)
- Ift172 (intraflagellar transport 172)
- Ift57 (intraflagellar transport 57)
- Ift74 (intraflagellar transport 74)
- Insr (insulin receptor)
- Irs1 (insulin receptor substrate 1)
- Irs2 (insulin receptor substrate 2)
- Klf11 (KLF transcription factor 11)
- Ksr2 (kinase suppressor of ras 2)
- Lipc (lipase C, hepatic type)
- Lmf1 (lipase maturation factor 1)
- Lonp1 (lon peptidase 1, mitochondrial)
- Lpl (lipoprotein lipase)
- Lrsam1 (leucine rich repeat and sterile alpha motif containing 1)
- Man2b1 (mannosidase, alpha, class 2B, member 1)
- Mapk8ip1 (mitogen-activated protein kinase 8 interacting protein 1)
- Mc4r (melanocortin 4 receptor)
- Mefv (MEFV innate immunity regulator, pyrin)
- Men1 (menin 1)
- Mks1 (MKS transition zone complex subunit 1)
- Mpo (myeloperoxidase)
- mt-Co1 (cytochrome c oxidase I, mitochondrial)
- Neurod1 (neuronal differentiation 1)
- Nf1 (neurofibromin 1)
- Nlrp3 (NLR family, pyrin domain containing 3)
- Park7 (Parkinsonism associated deglycase)
- Pax2 (paired box 2)
- Pcsk9 (proprotein convertase subtilisin/kexin type 9)
- Plcg2 (phospholipase C, gamma 2)
- Pms2 (PMS1 homolog 2, mismatch repair system component)
- Pomc (proopiomelanocortin)
- Pparg (peroxisome proliferator-activated receptor gamma)
- Ppp1r3a (protein phosphatase 1, regulatory subunit 3A)
- Prkag2 (protein kinase AMP-activated non-catalytic subunit gamma 2)
- Prmt7 (protein arginine methyltransferase 7)
- Psmg2 (proteasome assembly chaperone 2)
- Rbpj (recombination signal binding protein for immunoglobulin kappa J region)
- Rbpjl (recombination signal binding protein for immunoglobulin kappa J region-like)
- Ryr1 (ryanodine receptor 1)
- Scaf1 (SR-related CTD-associated factor 1)
- Scn4a (sodium voltage-gated channel alpha subunit 4)
- Scnn1b (sodium channel epithelial 1 subunit beta)
- Sdccag8 (SHH signaling and ciliogenesis regulator SDCCAG8)
- Sim1 (SIM bHLH transcription factor 1)
- Slc2a2 (solute carrier family 2 member 2)
- Slc30a8 (solute carrier family 30 member 8)
- Slc5a2 (solute carrier family 5 member 2)
- Stk11 (serine/threonine kinase 11)
- Tcf7l2 (transcription factor 7 like 2)
- Tgfbr2 (transforming growth factor, beta receptor 2)
- Tnfrsf13b (TNF receptor superfamily member 13B)
- Ucp2 (uncoupling protein 2)
- Ung (uracil-DNA glycosylase)
- Vps13b (vacuolar protein sorting 13 homolog B)
- Wfs1 (wolframin ER transmembrane glycoprotein)

Disease: maturity-onset diabetes of the young
A diabetes mellitus that has material basis in autosomal dominant inheritance of mutations in the MODY genes impacting beta-cell function, typically occurring before 25 years of age and caused by primary insulin secretion defects.
Identifier: DOID:0050524
Synonyms: Mason-type diabetes; maturity-onset diabetes mellitus in young; MODY
Parent terms: is a autosomal dominant disease; is a diabetes mellitus
Child terms with annotated genes: Fanconi renotubular syndrome 4 (2); maturity-onset diabetes of the young type 1 (105); maturity-onset diabetes of the young type 2 (3); renal cysts and diabetes syndrome (5); maturity-onset diabetes of the young type 3 (4); maturity-onset diabetes of the young type 4 (1); maturity-onset diabetes of the young type 6 (1); maturity-onset diabetes of the young type 8 (1); maturity-onset diabetes of the young type 7 (1); maturity-onset diabetes of the young type 9 (1); maturity-onset diabetes of the young type 10 (1); maturity-onset diabetes of the young type 11 (1); maturity-onset diabetes of the young type 13 (1); maturity-onset diabetes of the young type 14 (1); maturity-onset diabetes of the young type 12 (1)
